Regulator: Ssbp2 (single-stranded DNA binding protein 2)
Species: Mus musculus
Database: RegNetwork

Targets (20):
Fkbp9, Lmx1a, Lmo1, Lhx9, Foxq1, Pygo1, Lmx1b, Ssbp3, Tnfaip3, Ldb1, Isl1, Zfp354a, Lmo3, Ssbp2, Cers2, Ldb2, Lhx2, Slf1, Isl2, Lmo4
